# snowman-shaped spore

Organism: Schizosaccharomyces pombe
Source: PomBase single-locus phenotype annotations

A cell morphology phenotype in which a spore assumes a snowman shape, having two connected parts, roughly spherical, of different sizes.

Genes whose perturbation gives this phenotype (3):
- meu14 (sporulation specific PIL domain protein Meu14): meu14delta (deletion, microscopy) PMID:20410137
- mug28 (RNA-binding protein Mug28, implicated in mRNA processing): mug28delta (deletion, microscopy) PMID:20410137
- sst4 (ESCRT 0 complex subunit sst4): sst4delta (deletion, microscopy) PMID:17951524

Identifier: FYPO:0000225
Parent terms: is a abnormal spore shape
